Gene set: PMC8556257-41420 2021 710 MOESM3 ESM.xlsx-down-ID
Species: Homo sapiens
Database: Enrichr library Rummagene signatures
Study: PMC8556257
Set type: gene sets mined from supplementary tables of open-access papers
Resource: https://rummagene.com/

Labelled down (230):
PDZD2, IFIT3, CYP1B1, HAS2, TEAD1, IFITM2, SAMD9L, GBP5, PHF11, MUC5AC, GPC5, RNF182, SP110, CFH, TCEA3, CD55, VPS36, PTGS2, ZFP14, NFKBIZ, CXCL10, PALS2, MX1, SAMHD1, MX2,
NUAK2, CNGB1, ID3, EIF5, ROBO2, BMAL2, TNFRSF1B, ADAMTS6, IRF9, L3MBTL3, CHFR, IFIT2, MAP2K4, WNT5A, IQGAP2, FGD6, IFI44, STEAP4, IFI35, OAS3, GBP3, PARP10, ZNF880, USP41P, IL1R1,
DTX3L, CACNG8, LRRK2, ADAMTS1, KYNU, LXN, SECTM1, IFI27, CCN1, ACTG2, C1R, POU5F2, OAS1, CXCL11, DIO2, IL1A, JUNB, SRGN, ABRAXAS1, WWP1, SDC4, SPACA6, SP100, DIPK1A, AGAP1,
HTR6, RABGAP1L, IRF7, DHX58, ADGRG6, RSAD2, GBP1, EDN1, TIMM23B, ERBB4, BATF2, EIF2AK2, LTB4R, COL4A1, SEMA3C, XAF1, FZD4, OTUD1, PTGER4, OAS2, H2BC18, ZNF48, HOXC9, RNF31, EREG,
ITGB8, ZNF236, FNDC3B, PCMTD1, ASB9, ANXA8L1, PARP9, PRKG1, TRANK1, CCL5, SMAD6, GPRC5B, NPR2, SFXN2, PAN3, ACBD7, CPED1, NOL9, BID, CTSS, PDLIM5, TNFAIP3, USP18, APOL2, BRIP1,
ATXN10, ASNSD1, IFIT1B, IL1B, NMI, HIVEP2, NFKBIA, F3, TRIM14, TCIM, TDRD7, CORO1C, STAT2, SERPINE1, CDC14A, EPGN, IFI27L2, FBXO16, BIRC3, DNAJC12, STAT1, IFIH1, SAMD4A, ISG15, OLR1,
KIAA0825, ISG20, POMK, SPINK13, OASL, SNAP25, IFIT1, CASP1, SLC7A2, IFI44L, MARCOL, PTPRJ, RNASET2, POC1B-GALNT4, PHLDB2, APOL1, ZC3HAV1, VGLL3, ZMYND11, GOLM2, IFITM1, EFNA4, PLSCR1, IFI27L1, IDO1,
CILK1, BRD10, DDX60, IL6, IFITM3, FKRP, FOXL1, WNT2B, HERC6, ANGPTL4, HSH2D, HOXC5, UBE2L6, NFE2L3, IRF1, ANXA8, CLTRN, ADGRE1, GALNT4, REC8, ECHDC3, CREB5, TGFB2, BEX3, GBP2,
SHFL, PARP14, BTBD3, NCOA7, CISD2, ERAP1, HELZ2, TIMM23, EPB41L4A, DNA2, TRIM34, ITPR1, PNRC2, SYCP2, ZC3H11B, IGF2BP3, CNBD1, IL7R, DOCK8, EFNA1, CDK18, IFFO2, ZC3H11A, DEPDC7, IRAK2,
RIGI, NCF2, MMD, TMEM52B, BST2
